GOBP_NEGATIVE_REGULATION_OF_B_CELL_RECEPTOR_SIGNALING_PATHWAY
Mus musculus, MSigDB 2026.2.Mm, GO biological process

negative regulation of B cell receptor signaling pathway

Exact source: GO:0050859

Members (10):
Gps2, Lyn, Ptpn6, Cd300a, Plcl2, Cd72, Fcrl5, Cd22, Lpxn, Cd5
